Organism: Xenopus tropicalis
Source: Alliance of Genome Resources disease annotations
Evidence codes: IEA electronic annotation

Associated genes (1):
- clcn5 (chloride channel, voltage-sensitive 5): implicated via orthology, IEA based on CLCN5 (Hsa)

Disease: Dent disease 1
A Dent disease that is characterized by manifestations of complex proximal tubule dysfunction with low-molecular-weight proteinuria, hypercalciuria, nephrolithiasis, nephrocalcinosis, and progressive renal failure and that has material basis in mutation in the CLCN5 gene on chromosome Xp11. Extra-renal involvement is absent.
Identifier: DOID:0081453
Synonyms: DENT1; DENT DISEASE TYPE 1; Hypercalciuric Urolithiasis, X-Linked; Nephrolithiasis 2; Nephrolithiasis, hypercalciuria, x-linked; Nephrolithiasis, Hypercalciuric, X-Linked
Parent terms: is a Dent disease
